Organism: Homo sapiens
Source: miEAA, NPInter mature

microRNAs (15):
hsa-miR-136-3p hsa-miR-1914-3p hsa-miR-2355-5p hsa-miR-24-1-5p hsa-miR-3130-3p hsa-miR-3153 hsa-miR-3173-3p hsa-miR-486-3p hsa-miR-507 hsa-miR-508-3p hsa-miR-516b-3p hsa-miR-557 hsa-miR-625-3p hsa-miR-770-5p hsa-miR-99a-3p

microRNA set: MLLT11
